# fumarase deficiency

Organism: Rattus norvegicus
Source: Rat Genome Database disease ontology annotations
Evidence codes: ISO sequence orthology

An amino acid metabolic disorder characterized by metabolic acidosis, elevated levels of fumaric acid in the urine, early-onset hypotonia, profound psychomotor retardation, and brain abnormalities that has material basis in homozygous or compound heterozygous mutation in FH on 1q43.

Genes annotated directly (1):
- Fh (fumarate hydratase): ISO from CTD; ISO from OMIM; ISO from ClinVar PMID:10896297

Identifier: DOID:0111261
Synonyms: FMRD; fumarate hydratase deficiency; fumaric aciduria
Parent terms: is a autosomal recessive disease; is a Muscle Hypotonia; is a Psychomotor Disorders; is a amino acid metabolic disorder
